Organism: Homo sapiens
Source: miEAA, GO Annotations indirect mature

microRNAs (5):
- hsa-miR-125a-5p
- hsa-miR-125b-5p
- hsa-miR-218-5p
- hsa-miR-30c-5p
- hsa-miR-34a-5p

microRNA set: peptide amidation (GO:0001519)
